ut3
Caenorhabditis elegans, Alliance of Genome Resources curated wild-type expression

uterine toroidal epithelial cell.

Identifier: WBbt:0006787
Parent terms: is a uterine toroidal epithelial cell
Child terms with annotated genes: ut3 anterior (1); ut3 posterior (1)

Genes expressed here (3):
- ceh-63 (Homeobox protein ceh-63): (Nematoda Life Stage, in situ reporter) PMID:22207033
- itr-1 (Inositol 1,4,5-trisphosphate receptor itr-1): (Nematoda Life Stage, in situ reporter) PMID:10499793
- sca-1 (Calcium-transporting ATPase): (Nematoda Life Stage, in situ reporter) PMID:11559701

Further genes annotated to more specific terms (1):
- ina-1 (Integrin alpha ina-1)
